microRNA set: Sec14l1
Species: Mus musculus
Database: miEAA, NPInter mature

microRNAs (8):
mmu-miR-125b-2-3p mmu-miR-129-2-3p mmu-miR-1951 mmu-miR-27a-3p mmu-miR-27b-3p mmu-miR-377-3p mmu-miR-382-3p mmu-miR-547-3p
